Transcription factor: HOXA10 (homeobox A10)
Species: Homo sapiens
Database: ChEA3 tissue library, retina
Content: genes co-expressed with the factor in samples of this tissue

Co-expressed genes (300):
MAGEA6, HOXC11, SLC12A3, HOXA13, CT83, C11orf86, ALPI, RP11-470B22.1, HOXA11, MAGEB2, ALPG, MISP, CTC-295J13.3, ALPP, RPS24P17, PRSS21, PAGE1, RP11-599B13.9, AKAP8P1, S100P, PCSK9, MAGEA3, CPS1, PSCA, ART1,
RAP2CP1, SPINK6, FOXN1, TLX3, BST2, HOXA10-HOXA9, MRPS35P3, GDA, POU2AF2, OSBPL5, HOXC13, HOXC10, RP3-406C18.1, RP11-471M2.4, MAGEB6, PNKDP1, H2AC19, RP11-736N17.9, CCN5, MAGEA9, LY6K, RP11-762N20.1, KCNK15, EIF1P4, DUSP9,
AC087762.1, RP11-748H22.1, AC006130.4, PTGES, TNFSF9, AC092570.1, IGHV1OR15-4, RP11-361C13.1, SLC25A24P1, PKP3, NPY4R2, TPT1P12, ABCC2, RP11-313M3.1, PRR23A, PTMAP4, EPPK1, PRAC2, RRM1, RPL18P13, MCRIP2P1, RP11-144G6.13, DNMT3L, ZFHX3, MSLNL,
CTD-2139B15.1, H3C15, H3C14, AC016577.1, CD24P2, SSU72P6, PZP, EPGN, RP11-666O2.4, MFSD12, MTND3P1, RP1-142F18.2, GLP2R, IGFL1P1, MAGEB17, CH17-38B12.4, TESC, ASS1P1, EVPLL, RP11-810P12.1, ENPP7, H4C9, H3C13, TEKTIP1, RP1-85D24.1,
EN2, RP11-775A1.2, SAPCD2P3, TMEM238, C19orf33, CD70, RP1-169K13.3, LGALS9B, STUM, CTB-159G17.4, MYPN, RNY4P13, IMPA2, PDE1A, CLDN7, S100A4, MSLN, FZD10, CFD, FGL1, ECEL1P1, AVPI1, MYZAP, RP11-460N20.3, NPY4R,
NXPE2, SNX18P2, HMGN1P16, H2AJ, SSU72L4, HOXA6, PASD1, ATP5MC1P6, TFRC, SLC7A5P2, SNRPCP5, RP1-4G17.5, RHOV, H2AC12, ECEL1P3, RHOG, GJB3, RNF182, CAPG, AC009133.22, ANXA8, H3C10, HOXC5, CTD-3222D19.2, H3C4,
PRTN3, RP11-589M2.1, SLC43A3, OR51R1P, DNPH1, RP11-448K10.1, SOX17, HPDL, CH507-9B2.2, NKX2-3, AL022344.2, RNF223, AGFG2, GCHFR, ANXA2R, RP13-766D20.1, OXCT1, VTI1BP4, H3P26, RPS2P25, TINCR, H1-1, H4C14, PITX1, TMPRSS3,
MAGEA12, RP11-864G5.8, CBY3, RP11-712L6.8, RP11-354B3.1, PDCD6, CTD-2138O14.1, SACK1A, H4C11, HMX3, SPINK13, OAS1, CARD10, ZBTB45P2, LENG9, CALHM3, CDYL2, GKN2, TBX1, CDA, ZNF831, GAL, SEC14L4, RP11-718M20.5, H2BC12,
AC007326.1, MYC, H3C9P, SSTR1, ESRP2, SERPINB5, SRMS, PGAP2, RP11-145E5.5, PRDM15, RP11-350O14.18, EBP, FOXL2, RP11-864G5.7, STAT5A, H2BC7, PRR25, H2BC15, CITED4, AL022578.1, RP3-363L9.1, MBNL3, PRPS2, HOXB7, HNRNPA1P33,
SLC27A2, BRINP3, BRIX1, MCAT, SIK1, BIK, GPATCH4, SAMD9, HTATIP2, H3C8, NDRG1, RP11-1223D19.6, CU104787.1, RP11-507F16.1, RPS4XP12, AP000358.5, OTULINL, AC007136.1, ALOX12B, RP11-573D15.1, KAZALD1, CTC-429P9.4, NDUFC2, H4C16, EIF2S3,
LAMC3, NPR1, SVEP1, NME1P1, HMG20B, MRM3, CTC-479C5.11, HRCT1, SYT12, RP1-27C22.1, RP11-259G18.1, CTD-2165H16.3, MRPL36, RNF225, MCM2, H2BC17, ALPK2, LRFN4, PLAAT2, CTD-2015B23.2, ZG16B, H2AC13, FEN1, DDIT4, SFTPC,
FNDC3CP, PDHA1, HOXB6, TCFL5, PMM2P1, BARHL1, OOSP1P1, FOXD3, BAG1, H2AC7, NUP98, H2AC21, CHAF1A, H2BC9, ASB9, H4C1, RP11-603B24.6, GATA2, DUSP5P1, CIMAP1B, GEMIN4, ACP4, RP11-263F14.3, FRAT2, PON2
